Organism: Homo sapiens
Source: Rat Genome Database disease ontology annotations
Evidence codes: ISO sequence orthology

Genes annotated directly (6):
- CD274 (CD274 molecule): ISO PMID:26378990
- IDO1 (indoleamine 2,3-dioxygenase 1): ISO PMID:31249813
- IDO2 (indoleamine 2,3-dioxygenase 2): ISO PMID:31249813
- NOS2 (nitric oxide synthase 2): ISO PMID:31249813
- PDCD1 (programmed cell death 1): ISO PMID:26378990
- PIK3CD (phosphatidylinositol-4,5-bisphosphate 3-kinase catalytic subunit delta): severity, ISO PMID:29893841

Disease: Chlamydia pneumonia
A bacterial pneumonia has material basis in Chlamydia pneumoniae.
Identifier: DOID:0040083
Synonyms: Chlamydial Pneumonia; Chlamydial Pneumonias; chlamydophila pneumonia; chlamydophila pneumonias
Parent terms: is a chlamydia; is a bacterial pneumonia; is a Chlamydophila Infections
